Organism: Caenorhabditis elegans
Source: WormEnrichr library Coexpression Predicted GO Biological Process 2018
Set type: genes predicted for the term from their co-expression with genes already linked to it

Genes (200):
aat-3 abts-3 ace-2 acy-1 acy-3 aex-3 ajm-1 apa-2 atgp-1 B0198.3 bar-1 blmp-1 bug-1 C24A8.6 cam-1 camt-1 cbp-1 cca-1 ccb-1 cccp-1 cdh-3 cfi-1 che-12 che-3 ckr-2
cpna-5 crb-1 cst-2 daf-19 daf-3 daf-4 daf-5 daf-8 ddr-1 deb-1 dep-1 dgk-1 dlg-1 dlk-1 dre-1 dyn-1 dys-1 eat-6 egl-10 egl-15 egl-19 egl-2 egl-30 egl-44 egl-8
epg-5 eps-8 exc-5 exc-7 F10E7.9 F21D12.3 F43B10.1 F54D1.6 fbxl-1 fmi-1 frm-1 frm-3 gap-1 gap-2 gbb-1 gck-4 gcy-22 gid-2 gpa-7 gpcp-1 grk-2 hda-4 hecd-1 hgap-2 hif-1
hlb-1 hpo-11 ikb-1 jac-1 jmjd-3.1 jnk-1 jph-1 kcc-2 kin-29 klc-2 kpc-1 lad-2 ldb-1 let-526 lgc-39 lin-14 lin-17 lin-2 lin-59 lrch-1 lrk-1 lrp-2 madd-2 magi-1 mapk-15
marc-5 mca-3 mgl-2 mig-6 mlk-1 mnk-1 mrp-1 mrp-6 myrf-2 nca-2 ncr-1 nhr-3 nkb-1 nlg-1 olrn-1 osm-1 pac-1 par-1 pat-2 pde-4 pezo-1 plc-1 plx-1 plx-2 pry-1
ptl-1 ptp-3 qui-1 rbc-1 rbf-1 rig-6 rpm-1 rrc-1 sad-1 sax-3 sax-7 sel-2 sem-4 set-16 shn-1 slo-1 sma-1 sma-9 snf-1 spc-1 stn-1 sup-37 syd-1 syd-2 syg-1
syg-2 tank-1 tax-6 tbc-14 ten-1 tln-1 tmc-1 toca-1 tol-1 tom-1 tpa-1 trk-1 tub-2 twk-39 uig-1 unc-10 unc-103 unc-104 unc-116 unc-13 unc-14 unc-16 unc-18 unc-2 unc-31
unc-33 unc-36 unc-41 unc-44 unc-51 unc-53 unc-64 unc-68 unc-7 unc-70 unc-73 unc-77 unc-79 unc-80 unc-82 unc-83 unc-9 vab-1 vab-10 vab-19 vps-50 zag-1 zfh-2 zfp-1 zoo-1

Gene set: negative regulation of axon extension (GO:0030517)
